Factor: MAX (MYC associated transcriptional regulator X) (part 1 of 10)
Species: Homo sapiens
Database: GTRD 20.06
Method: at least one ChIP-seq meta-cluster of the factor in the promoter, -1000 to +100 bp from the transcription start site

Bound genes (27243):
DMXL1, LINC01278, ZBTB12, AP000879.2, SPPL2C, TMEM238, SLC35D3, LINC02372, ARHGEF10L, ENSG00000248127, HOXC9, H2BC4, ITSN2, AC008438.2, HAMP, CCL16, LRRC30, NBPF15, TNR, AGER, EIF2S3, ENSG00000256591, ARSK, SPIDR, ZNF518A,
MIR188, RNU6-1055P, RN7SKP107, TSPAN12, UBQLNL, SIGMAR1, ZNF814, ENSG00000279526, NFRKB, FAM53A, ENSG00000237166, SRP72P2, ARHGEF6, PLXNC1, AC018761.2, PPAT, BAZ2A, GAPDHP16, TMEM266, MSRB3, VIPAS39, ENSG00000214646, ISM1, AC009118.2, CYP26B1,
EEIG1, DLX5, GMPPB, SIGIRR, AC009148.1, AC020910.5, TENT5D, CDK5R2, CCDC42, ZER1, LRRC78P, IBA57, TEX11, KIAA1614, CNOT8, KNCN, USP11, FAM9B, AKAP12, MTCH1, COPS5P2, AC004449.1, FEM1A, AC026202.2, AC135050.5,
ITSN1, ENSG00000234894, GHDC, F2RL1, VDR, ENSG00000268153, AACS, RBMY2MP, TDRP, ENTPD5, ACSL6-AS1, PEBP4-AS1, OVOS2P, TDRD5, ZNF81, CEP152, LYPLAL1-DT, KRT18P55, BHMT, LINC03040, TRAJ57, CYB5R5, PCMTD2, HSPA6, ERAL1,
SEL1L2, ARL5AP3, KCNJ2, ENSG00000232046, PHYKPL, SPCS3, CDK4, MIR3619, AC025754.1, ENSG00000274775, ENSG00000242531, ENSG00000233008, CENPB, PFDN4, OGDH, AC008050.1, RAD17, FOXA1, ENSG00000230731, SLC22A12, PPP1R12A-AS1, RTN3, ENSG00000226386, TPST1, LCA5L,
ST6GALNAC2, ZNF805, PTGER4, DST, ARHGEF15, LINC02611, SLC18B1, VHL, C1orf50, SNRNP40, INTS6L, DYNLL2-DT, ZNF530, ENSG00000230434, AL121772.3, IRAK2, ARHGEF2-AS1, ENSG00000266501, SAMD11, CYP3A7, COL4A5, AC051619.6, AC125603.1, ENSG00000183514, SLC2A1-DT,
ENSG00000259609, LINC01497, VIM, NXPE2, LINC01806, ENSG00000236456, AC073655.2, ANKRD13C-DT, GM2A, TKTL1, ENSG00000215221, PPP4C, MCCC2, LYPLA2, ENSG00000240790, DDX49, NPC2, CRIP3, LRFN4, GALNT17, STPG2, ENSG00000273720, ENSG00000225046, HEXIM2, AL137060.3,
ENSG00000253603, PPP5D1P, APBB1IP, EXOSC1, AC015813.1, GLE1, HMGCS1, CYB5R3, AC025437.3, ASF1A, ENSG00000219222, MUCL1, ERCC6L, MMRN1, MRPL32, TCAF1, HBZP1, LARP4B-DT, MCM3AP, FTHL18P, LOC100420514, ACOT13, PRRT3-AS1, SCTR-AS1, LINC00161,
CCDC192, FBXO41, XKR8, PAX2, COX5B, ENSG00000241143, AC068234.3, DGUOK-AS1, AKR1C3, APTX, LRP4-AS1, TRIM25, ENSG00000279036, AC009570.1, SLC14A2, SNORD24, AC087623.1, MIR4540, TNFRSF8, NDNF, PLA2G4E, LOC101928596, ATAD2B, SNORD118, SNORA36C,
SLC19A1, PLPP4, CCDC71, ZNF69, CACNA1E, ZFYVE21, ENSG00000276386, NTM, THSD7B, SLFN5, KLRC2, ENSG00000224361, ENSG00000226987, ENSG00000233246, IL27RA, ASAP2, FRS3, HTT, LARS1, ENSG00000257252, ELK1, ICAM4, GVINP1, AC107976.1, FAM133B,
BDNF, IFITM1, RTKN2, VSTM5, AP001189.5, TENT4B, EGFL7, UPK3B, SNX25, RNF216P1, ZDHHC5, BLMH, INS, AC005180.2, LOC105372068, LINC02361, CCND2, IFIT2, PET100, ENSG00000273536, SCML4, ENSG00000227438, MTF2, RND3, KLF6,
PRH1, SNORD28, ZFP3-DT, MET, ENSG00000227773, HAS2-AS1, LINC02200, ENSG00000256035, PRR12, MKKS, SRGAP2C, ZNF559-ZNF177, AL162400.2, NACA2, TM4SF19, PCP4L1, PPP1R1A, ENSG00000205716, MTND4P28, ENSG00000261303, POLR3GL, RPL18P4, SRPX2, SNRNP35, C12orf75,
AL669970.2, ENSG00000260275, ACIN1, PCDH9, EPS8L1, TRIR, EEF1A2, MEOX1, PSME2, HOATZ, HPS6, ENSG00000267001, CYREN, C11orf96, PAFAH1B1, TRAF7, LINC02482, IFNGR2, TEX54, RIT1, ENSG00000260123, TBC1D2, EEF1E1, AC108002.1, CCDC107,
FAM47E, ENSG00000273851, TRPV2, ENSG00000224251, AC022182.2, FILIP1L, TRIM68, AC093423.2, TTI1, AC027449.1, CYTH3, LOC124901122, LOC100129434, PSMD7-DT, SYCE3, DQX1, ENSG00000250330, MIR5684, PAQR9, AL732314.6, RTCA, SCAMP1-AS1, LINC03057, ENSG00000234614, AC246787.2,
ENSG00000259984, CMTM5, ENSG00000224943, PGLS, TSHR, ODAD2, S1PR4, AC096736.1, KRT223P, NECTIN2, CHUK, CCM2, MIA2, LOC124903436, LINC00926, MT4, AC015936.2, AC126768.1, TIMMDC1, EIF2S1, IPO5, ZNF790-AS1, PARLP1, ENSG00000249745, MAGEC1,
LLGL1, TUBB8, NEURL1-AS1, ENSG00000272269, AP000821.1, CASP4, CPNE1, STATH, MAP3K11, FAM66C, RANGAP1, ENSG00000232238, ENSG00000250705, ENSG00000163602, GRM1, RNA5SP429, GNG7, ENSG00000262818, ENSG00000219891, LINC02541, LOC124900372, ECRG4, GNB2, ADAMTS6, PRR14,
EBF2, ALOX15, ENSG00000251508, BPI, ENSG00000273167, ENSG00000232229, ENSG00000241146, AC138028.4, TBC1D10A, ZNF587, VIT, NBPF14, S100PBP, NEU3, CDCA2, ENSG00000267852, RNU5F-8P, RBM34, CTXN1, CARF, SLC13A4, DUOX2, ADGRG5, ENSG00000256500, TMEM217,
MIR4314, ENSG00000230140, BCL6, SLITRK3, AC015712.1, SNX13, POLR2D, MIR148A, ZNF644, KDM6A, PRSS40A, TMCC1-DT, CLN5, SNORD12B, UBE2V2, TCL1A, FAM168A, ENSG00000271430, NCAPG2, ZNHIT1, AC020900.1, LINC02386, CCDC86, GCSAM, GLRX5,
LRRC55, ZNF569, ZDHHC19, GNG3, IGHVIII-2-1, FDX2, KRT2, NUP43, RASGEF1C, CCT2, RAB11FIP2, CSTPP1, OIP5-AS1, SOX12, ENSG00000267740, CHST1, ANKRD40, ENSG00000253549, LOC105370185, LINC01152, HMG20B, CFAP97D2, AL135905.1, CCDC43, SCG5-AS1,
FAH, BTBD8, GOT2, ST3GAL6, ENSG00000239944, ENSG00000215380, AC242426.3, ENSG00000275772, ENSG00000248821, STAG2, C10orf95, MIF4GD-DT, ENSG00000255983, EIF1, RTL8A, SLC25A33, AFF2, LOC105370103, HOXC13, DNM3, ZNF540, TIMM23, METTL3, MCAM, TDRKH,
DIPK1A, HYPK, AL353708.3, TMC5-AS1, KRTAP3-2, NUAK2, ENSG00000205794, CAPN15, HPCAL1, MCTS2, GUSBP12, FGF23, SNPH, PRPSAP1, AC239868.3, SLC60A2, CELF3, AC010894.3, ENSG00000225795, WDR38, AC009630.2, AC026471.3, CMTM4, ENSG00000273155, WNT3,
DCSTAMP, NSFL1C, CSH2, RNU6-433P, DAP3, ISL1, HOXA13, PUSL1, FOXP4, ENSG00000259591, TTC39C-AS1, RET, ENSG00000273062, DGCR8, NCOA2, ENSG00000230695, DUSP18, MIR378D2HG, RNU6-1160P, SQSTM1, FDXR, ENSG00000261559, FEV, ARL6, PALS1,
MIR125B1, IKZF3, SLC6A6, PYHIN1, IGLV6-57, TMEM63C, NPL, ZNF41, EIF4E2, RORC, FOXJ1, AC003986.3, TAMALIN, ATP8B1, PPIG, ZNF740, AGBL1-AS1, PTGS1, ENSG00000279075, MT1IP, FCF1, ODC1, UBE2V1, MUCL3, CERS3,
AC253536.6, ENSG00000262304, ENSG00000220347, ENSG00000221990, FRMD6, UBE2E3, FBXL2, AL627171.1, MRM2, FAM131B-AS2, RIOK3, TOB2, PNMA5, DMTF1-AS1, ENSG00000270412, ENSG00000226856, ADNP2, ASTN2, MARCHF1, LSP1P4, ENSG00000280136, AGXT2, LINC02025, TP73, CSF1R,
ENSG00000259242, AC008735.2, GSE1, KRTAP2-4, VAV3, FKBP1A, AC007014.2, ENSG00000283219, EXOC3L4, TMEM102, INTS11, AC016405.2, AL512625.2, LINC02473, LOC105372705, GIPC3, DNAI7, ENSG00000171570, KRIT1, OSER1, TUBB2A, RPA1, LINC02577, ADGRA3P1, YJU2B,
KDSR, H3C13, TMIGD3, LINC01960, ENSG00000244310, TRIM56, TMEM50B, ANGPTL1, TAFAZZIN, PI4KAP1, MCAT, GYS1, ENSG00000219682, CCDC88B, OSR2, MATN4, TBL1Y, PFN4, KRTAP5-AS1, LINC00486, HMGA2, ENSG00000260924, AC018445.1, DBH-AS1, MED7,
OTP, GPR35, RNF130, GABRG2, FADD, VCAM1, FLT4, TUBB8P1, AL031665.2, INIP, ADAMTSL4, YIPF5, TOP1MT, KRTAP12-1, SLC12A6, LDHD, SCNN1A, AFF3, TMEM178A, MT-ATP6, SAP30BP-AS1, LHPP, GRB7, CDK19, ENSG00000257379,
MAMLD1, PPIL6, CNR1, RNU7-30P, PRKAB1, RN7SKP9, ENSG00000228958, RNU6ATAC32P, ENSG00000254680, AC084291.1, CDK18, BZW1, ZNF875, ZSWIM1, RAP1GDS1, CDC23, TAGLN2, RN7SL444P, PICK1, TSEN34, AC015631.1, HNRNPUL1, RN7SL700P, AGK-DT, NGLY1,
MARCHF2, AL158211.3, ENTPD6, NEFM, AC091820.2, AL031670.1, HSD17B7, NF2, MAGEF1, TMEM121B, CALML4, PIGP, RNF146, ENSG00000249085, ZBTB8A, PCDH15, ATP2A2, ZNF22-AS1, RNF217, MT1HL1, ENSG00000249096, TST, LAMB4, ABRACL, TMEM8B,
ENSG00000282206, SNORA24B, ENSG00000281548, ZNF674, HHLA1, GKAP1, AP002761.4, PSD4, RN7SL541P, PLD5, RFT1, SEC22B, TNKS2-DT, LYG2, AC009102.1, RFX8, PLA2G4C, CORO7-PAM16, ZCRB1, ENSG00000225407, KIAA1614-AS1, PROC, RPL13A, AP006219.1, BRF1,
ZNF25-DT, RN7SL784P, AC093072.1, RPS19BP1, RGS17, MYL7, FOXB2, SPHK2, SOCS5P2, PALM3, IKZF4, PCNX4-DT, RSPRY1, MARK4, GDAP2, SORD2P, MIR34AHG, ATF4, LINC03052, ABCA2, LINC00886, AC044839.2, GAL, GRTP1-AS1, PRKCH,
ACADSB, SPTBN1, ENSG00000279929, KCNIP1-OT1, PSRC1, RFX5-AS1, PDLIM1, ACOT8, BRD2, SLC66A1, AC022726.2, NKX3-1, ENSG00000255327, SOD1, AC005154.3, PXYLP1, ENSG00000274269, LOC102724768, SCN2A, LINC01436, KIAA0087, LOC102723701, PHOSPHO1, UBR7, CREB3L3,
NDUFV1, KATNAL2, ZMIZ1-AS1, KIAA0753, HILPDA, UNC79, CCDC196, GLIS3, AKAP17A, ENSG00000250850, ENSG00000280035, RNF39, TMEM181, TSNAX, ENSG00000233673, FAM20C, SMIM10L2A, LOC105372435, ZNF485, ENSG00000280362, ERV3-1, ENSG00000260239, Z97200.1, IFI6, ENSG00000259084,
NMNAT1, KRTCAP3, ZMIZ1, PLEKHG4, POTEF, AMBP, CENPK, MAPK1, LY86, H3C11, ENSG00000267751, SMPDL3B, TTC39C, COL20A1, AC245041.2, SEC11C, CHROMR, PINK1, IGLV3-25, TRAM2-AS1, TIGD1, RNU6-813P, LTB4R, LOC105370489, LOC105372725,
KDM5B, CACNA1G-AS1, AC091564.3, ALOX5, BBS5, TOR3A, HNF1A-AS1, SCYL1, ENSG00000274293, PPP1R17, AMIGO3, AC092484.1, PTPN5, MIR4287, AC112220.2, TSHZ2, HSD17B11, GSE1-AS1, FBL, ENSG00000261423, SSU72, TMEM218, EPB41L5, BMERB1, TMPOP2,
POLR3E, AL390760.1, ARID1A, MRPL28, ANXA3, TTC34, ENSG00000269352, TTBK1, SDHAF3, SKA3, ENSG00000215117, RNY3P11, GABPB1, CENATAC, RPP14, ENSG00000271707, CCL15, POLR2L, MDN1, ZNF285, MMP16, KRAS, SLC66A1LP, SNX31, BMPR1A,
DORIP1, TRAPPC3, ENSG00000180071, BCL2A1, MELTF, ENSG00000229334, SOHLH1, ENSG00000203761, FBXO48, MIR31HG, P3H4, PRAME, FBXL17, NHLH2, ENSG00000203307, SSR4, ENSG00000261220, SNRPF-DT, ROCK1P1, TCP11, RSPH4A, CACNG6, SEC22C, UBAC1, FOXK2,
ENSG00000229365, ENSG00000257319, DNMT1, PEX5L, LAMA4, PKN2-AS1, VPS36, ENSG00000251526, MESP1, ARHGEF16, DUSP23, TADA2A, RPL37AP9, CPEB3, BCL9, RPS2P32, NAGLU, BTD, GPR27, TP53, MIR6793, ENSG00000270954, ENSG00000278822, CD2BP2, PLEKHM1P1,
ENSG00000215720, FBXO6, ENSG00000235058, ENSG00000248539, IL17RC, ZNF277-AS1, CCSER1, SYT6, ENSG00000231034, AL445685.1, ENSG00000238164, CEP83-DT, REPIN1, CHD7, RNU6-454P, ENSG00000230185, ENSG00000257129, EGLN3, MCL1, PARK7, AC009041.1, ENSG00000279692, NCAM1-AS2, CDH24, ATP7A,
CNTNAP5, CCDC121, IL12RB1, CTCFL, VAT1, DDX21, IL9RP4, PCDHGA4, RN7SKP127, LINC01564, AL645941.1, NUDT22, AC022726.1, PTCHD1, HSD11B1-AS1, LOC124902076, OC90, SURF2, PLA2G2D, JAKMIP1, TRAF3IP3, CD63-AS1, RRP7A, MIR6865, NDUFB2-AS1,
SAP30L, AL162253.1, ZNF775, STRN, TRIM22, SEC11A, BEST1, ENSG00000276089, ENSG00000266036, EPS15-AS1, ENSG00000231302, UCN, FAM50A, ROS1, RNU6-927P, ENSG00000176752, ENSG00000100101, GTF2IP4, AC087289.1, NFU1, SGO1, RNU6-394P, LOC105371279, TXNDC12, ZNF561,
NKX1-2, RNF166, SHANK2-AS3, RPS2P46, TSACC, LINC02243, RNU1-31P, APIP, LGR5, CIPC, USB1, ZBTB39, ENSG00000279430, GEMIN5, ASIC2, HSD11B1L, ARPC1B, RNF34, MIR2114, CASP9, LCK, GNG2, HEMK1, NAPG, APBB2,
LINC03227, ENSG00000274702, SPATA2L, ENSG00000270504, SEPTIN7P13, PROM2, ENSG00000230658, MIR7155, ENSG00000229204, ENSG00000270385, MPHOSPH8, CLDN15, ENSG00000259349, CENPC, HSPH1, DLEU2, ENSG00000283563, COL2A1, TMEM263, MZB1, AC019131.1, PLEKHA8, ZDHHC11, CBS, DPEP1,
AC008897.2, HORMAD2, ENSG00000254279, PAWRP1, ENSG00000229407, NAGPA-AS1, KRT20, RPL7AP82, ENSG00000233766, AL160313.2, KAT8, FMR1-AS1, ENSG00000250091, ENSG00000283189, ENSG00000248249, AC009951.5, ENSG00000258130, RAB3B, TMT1B, PHF6, RHOQ-AS1, ELOVL3, ENSG00000272677, PEX10, TSGA10,
AC037459.2, TACO1, GALNT7-DT, ENSG00000224808, FMO9P, ABHD6, OCEL1, AC015819.2, CD163L1, EXOC6B, ENSG00000258754, PPP6R3, TMEM163, ENSG00000179342, ENSG00000279617, NIBAN3, XRN1, DNAJC18, AL139288.1, POP5, NUP188, MIR6833, MSMB, KLF2, RNU1-103P,
SLC35F5, LINC00676, COL5A1, LOC124902752, CCDC169-SOHLH2, SCN3A, ATXN7L3-AS1, SERTAD3, ENSG00000255300, ENSG00000236519, CYP4F3, AZU1, AL049836.2, TNFAIP1, KLHL30, LOC124900352, SNORD58B, SLC25A5, ASGR2, AC074029.3, WDR86, GSTO2, ENSG00000226886, AC091053.1, ENSG00000259251,
ZCCHC9, LOC100419928, AC008736.2, KIRREL2, RNA5SP448, NTRK3, JPX, NXT2, LOC105371240, NUBP1, ADAM17, FHIP1A-DT, DPH7, CIZ1, MXD3, FGF20, TTC6, CCNB1IP1, SORCS2, PTPN23, KLRD1, COPZ2, MT1G, FAM86MP, ENSG00000229582,
MEIOSIN, LOC105377203, PSAT1, LYSET, ENSG00000235522, SEBOX, OXNAD1, OTOP3, GGCTP1, CUL1, NDUFB5, CLU, COX6B2, ENSG00000279135, ARK2C, ASL, SNTG2-AS1, GEMIN8, KIFC1, ENSG00000279775, MIR298, MKRN7P, GCK, FMO1, ENSG00000131982,
HMGB1P13, HYAL2, BCKDHA, FOXS1, NCR1, CYP4A11, ENSG00000254633, ITGB1BP1, SLC25A42, NUP155, RTL9, USP19, STRIP1, AC121757.1, B4GALT1, MTHFSD, FAM218A, ARG2, MYL12A, SLC9A2, CSNK1A1, AC102941.1, SIPA1L2, INPP5J, ENSG00000158169,
URGCP-MRPS24, ACTN3, FOSB, AC061961.1, PRCP, MTF1, CES4A, LINC02863, LINC00339, TAT, MILIP, TMLHE, XKR4, LINC00520, BTG2-DT, MIR208A, AP001005.3, CEP20, PCSK9, PODNL1, AC006116.6, PCDHGA12, ZNF818P, TASOR2, PCYT1A,
LIN28A, ENSG00000261821, SLC30A7, BIRC5, MRPS31P5, TAF5L, SNHG5, CIMAP2, ABCC10, CSNK1E, NKAPP1, AC083806.3, NXT1, ZNF347, RNU6-173P, AL133520.1, UBXN11, TOR1AIP1, TBL2, ZNF300, SATB2, GPR85, ENSG00000224933, LINC01117, MPP3,
CREB3L2-AS1, STARD7, AUNIP, TTTY14, MIR3163, NAA20, NPHS1, AP001625.2, CACHD1, ANKRD31, BMS1P4, ENSG00000227508, STAMBPL1, NPDC1, NUP50, HPD, CCN5, KCNK10, ATP6V1B1, TIRAP, AC008429.3, AL031600.3, ENSG00000226445, AC016722.3, MIR3690,
PMS2, RNA5SP60, SNX20, RN7SL36P, LINC00240, SUGT1-DT, ATP10D, MIR494, DNTT, TMEM14C, AL121970.1, GNAZ, C5orf46, FTL, LINC02420, ENSG00000237453, MIR101-2, RARS2, LRRC37A3, ENSG00000214832, STX4, AXIN2, NDUFB1, DLAT, LINC00856,
CASR, RASA4B, AF111167.1, SCRN3, SHOX2, GPR173, MISP3, ENSG00000275956, AGBL3, ARL13B, KCND3, SYT9-AS1, ENSG00000247373, AC067930.3, PXT1, ARSG, DUSP14, RNA5SP488, AC016027.1, XPOTP1, PSD3, MINK1, RICTOR, CDPF1, CT70,
ENSG00000224078, COL9A1, ENSG00000283245, ZCCHC18, AGAP2, HIPK3, LARGE1-AS1, FNDC4, AKT1S1, AP001412.1, GLIPR2, AC007563.2, ENSG00000224911, WAPL-DT, LINC01082, UPK1A, GABRQ, AC097372.1, FGF17, FIGNL2, ERI3, AC117383.1, NIFKP2, GPR21, ENSG00000236957,
ENSG00000215154, NQO2-AS1, MIR8055, BTAF1, ENSG00000250622, DMD, PRKD3, GALT, GADD45GIP1, FBXO25, CAPNS1, SUSD3, SOX2-OT, LSP1, HCG18, ZIC3, MRNIP, MKNK2, MIR4291, UQCRB-AS1, HDAC11-AS1, ZSCAN12, LINC01537, ASIC4, RPE,
CYP2W1, ENSG00000247735, PRPF18, ERP29, RN7SL160P, ENSG00000240766, AC022182.1, CFAP184-OT1, TRDD2, CYP2D6, GASK1B-AS1, ARHGEF26, ENSG00000255104, CISD1, MTX1, RPL21P40, CIAPIN1, SERPINA10, C17orf100, TERLR1, LINC02009, IZUMO1R, FBXW7, TYMP, POLRMT,
KLHL5, C3, LINC02617, JPH3, FBLIM1, TIGD5, PAQR7, ZNF182, CA2, ENSG00000225869, HSD17B2, JOSD1, AL139035.1, ENSG00000283142, PNPLA4, AC118754.2, LINC02761, MED10, PARP8, ENSG00000261067, BPHL, MYADML, AC108134.2, RAD54B, ZNF283,
AC115102.1, ENSG00000236643, SELENOW, TRMT10B, ENSG00000283253, RPL23AP79, POR, IGLV2-14, LINC02443, ZBTB11, RN7SL479P, CCDC71L, AC078842.1, RALA, AC091133.3, MAP3K4-AS1, NTSR1, CCDC9B, LAMC2, H3P1, AC005332.1, ZDHHC1, MICOS10-DT, SCIMP, TRAPPC2B,
SORL1, ENSG00000234789, ENSG00000249359, LINC01780, ENSG00000282527, ENSG00000234076, UBAP1L, EZR, AC025283.2, PLPP2, RHOF, DYNLL2, ENSG00000256004, ELFN1, DLL3, PFN1, NELL2, PPP1R3F, TUBA4A, BMAL1, AL022328.3, TDRG1, RPS2P36, ARAP2, AC131212.1,
AL353622.2, ERAP1, AC103808.3, DEFB1, NIP7, AC084018.1, ENSG00000280131, FP325330.2, DDX55, DCHS2, AL442125.1, ENSG00000281162, GSG1L, LOC124903667, MIR483, NIPA1, TMEM147-AS1, IGFALS, CNOT3, USP41P, CTPS2, HS6ST2, PLEK2, LINC00662, ENSG00000184220,
WDR5, PIAS4, JUNB, XXYLT1-AS1, SEMA4G, RBM5, DDIT3, ARID2, SRSF1, GOLGA3, ZNF860, XRN2, ENSG00000267517, GLT8D2, ENSG00000270149, TUSC2, COMMD5, RNU6-953P, HDGFL2, GJB3, RPL36A, ZNF493, DDC, HHLA2, CITED4,
HLA-A, LINC01954, LOC124906209, MIR3613, MIR4493, SLC7A14, CLIP1, C4orf36, CHST2, SERPINB5, MIEF2, RNU7-124P, AC100830.2, SLC35G1, MIR4642, ANPEP, ASPDH, RABEPK, HAND2, NARF, CLDN14, ENSG00000232983, TSSC4, ENSG00000237054, AFG3L1P,
LOC124902280, NTMT1, PPP1R14B-AS1, ENSG00000248515, ARF5, ENSG00000266013, THAP12, ENSG00000256969, TIGD7, TENM4, ENSG00000267140, LINC00336, ZDHHC21, ZNF500, PTPN13, C19orf38, ZNF268, ENSG00000234311, DLG5, ENPP5, ENSG00000258048, MICU1, HSPG2, HSH2D, GCSIR,
ADAMTS15, ATP11B, VAPB, ENSG00000235663, PDE2A-AS1, TIAM1-AS1, AC134043.2, TRAPPC12, TARDBP, NOPCHAP1, GRID1, LINC00609, FCHSD2, CLTA, AP003419.2, PTPN18, ZACN, FGF14-AS2, TTC12, LINC02693, ENSG00000249069, AC011939.2, DYNC1I1, ENSG00000263146, ENSG00000233661,
LOC105372990, RPL12P3, SREBF1, BCL2L1-AS1, ENSG00000279368, CSPP1, ENSG00000228791, AC008494.3, FAR2P2, CPPED1, DNALI1, CFAP298-TCP10L, PRMT2, SPI1, ENSG00000230400, CR559946.1, NNMT, HIGD1A, DOK1, CDH23, TERT, MRPS6, XRCC6, MX1, MKLN1-AS,
CAMTA1, NBEAL2, RPAP3, C2CD5, ENSG00000267750, EPN1, MIR3929, COL4A3, CTAGE7P, MIR5000, NUDCD2, AC135048.2, SOX13, GLYATL1, FGA, AC125611.3, ENSG00000271680, AL137802.2, CENPM, ENSG00000258897, ANKRD44-AS1, ENSG00000269693, CEP76, GATC, BACE2,
VPS35, DLG3, OXCT2P1, ZNF699, CTSZ, FOLR1, AC005070.3, ATP8B4, SNORD61, ASB14, LINC03103, AC009271.1, AC025423.1, UBOX5-AS1, ZC3H12A, CTHRC1, PNPT1, COL12A1, H3P9, SH3TC2, ENSG00000228055, GOLGA6A, ENSG00000244039, PXN-AS1, ENSG00000159712,
ENSG00000248121, CCNB3, SRSF11, RASSF3-AS1, BARX1, ENSG00000152926, Z82244.1, MORC1, GEM, ENSG00000280155, AC068057.1, AC016526.4, BHLHE40-AS1, CD19, CUTC, TMEM220, TRAV12-1, CCL5, PTRH2, ASCC3, LHFPL3, CTNNBIP1, PABPC5-AS1, BST2, SRC,
RBM14-RBM4, PSD3-AS1, CELA3B, GPATCH3, ENSG00000214796, C11orf16, FRG1, ENSG00000234323, TMEM147, MIIP, MEGF8, PHF20L1, AL390254.1, TRAJ47, ENSG00000263627, JMY, CCL3L3, DYRK1B, AC068898.1, GGH, GPR137B, ITGA2, ENSG00000267432, ENSG00000206145, ENSG00000231113,
DYNC1I2, LOC105375903, MINPP1, ANKRD19P, ENSG00000233805, PCED1B, DPH6-DT, SYT17, LOC122526780, RNU6-469P, LATS1, ELOVL2, CCDC85C, MYBBP1A, HSD17B13, ENSG00000273340, LIF, RNU6-430P, ENSG00000274934, BAG3, VPS16, PCBP3, PSMB1, ENSG00000258446, KCND3-AS1,
AC068389.2, SHISA5, ENSG00000225673, DPH1, GRK1, DCP1A, LINC01619, KRABD2, TP53BP1, AC073316.1, NGDN, SH3BGRL2, ENSG00000272381, ENSG00000254271, RBM6, STK26, DGKA, PSMD6-AS1, PYY, ZFAND3-DT, ENSG00000271569, ENSG00000258125, NFKB2, MYL3, ENSG00000259562,
DUSP7, DHPS, PRKAR1A, ZNF37BP, CPLX3, RNA5SP334, POLE4P1, FHIP2B, MDM4, DHX8, LINC01502, ZNF689, LYZ, RPS6KA5, NAV2, LOXL1-AS1, PARAIL, MAPK12, PPP1CB, PPP1R35-AS1, SLC12A2-DT, CDCA5, CNTN4, MLXIP, TTC23,
IL12RB2, ENSG00000256073, GPR183, ENSG00000260350, ENSG00000247228, ENSG00000235280, DYM, MIR5189, ENSG00000232412, AC009542.1, ZNF385C, MRPL57, CCDC127, APC2, ENSG00000261094, RNU6-1044P, LITATS1, GRB10, ADAM11, DNM2, ENSG00000250299, DKC1, TRMT2A, SPSB4, SGK3,
CPA6, TAF1A-AS1, KCNJ3, THNSL2, CMIP, ENSG00000229989, LOC124904769, PNKP, GABBR1, MIR199B, ENSG00000279035, ERG, ADH5, GABPB2, GNB4, MYBL2, KIF21A, RNA5SP152, AC068189.1, MRPL22, LINC02410, PDCD6IP, MAFG-AS1, AVL9, EPHA1,
TEAD3, SIRT2, COX4I2, SOX5, ENSG00000280987, H2AC10P, ENSG00000223635, GANAB, ZNF213, LINC01925, PSMB4, MIR766, ARL14EP, AC015802.1, AIMP2, LOC127814295, FAM41C, CENPO, RNA5SP478, ENSG00000188086, C5orf52, GOLGA6L2, RPL26P13, CD244, AC091271.1,
AGA, RELA, NCBP1, AL928654.2, KMT2E, ENSG00000282907, SALL4, LRRC3-DT, ANKRD11-AS2, ENSG00000214772, ADGRD1, NRN1, LINC02181, AC004817.3, MOV10, PLEKHO2, ATOH1, IAH1, CCDC30, GMDS-DT, PCSK1N, PAPOLA, VCL, SIRAL1, CPLANE1,
CA5A, ZNF337-AS1, MIR4710, ZNF418, KCNC4-DT, RP1L1, ZNF428, EDRF1, TYW2, OARD1, ENSG00000227671, RNASEK-C17orf49, TBC1D24, LOC107985789, SYNE1, BRINP3, TMED3, HDAC7, EGFLAM-AS2, CYB5B, IFNLR1, GPNMB, ARMC9, HIRA, MAP3K13,
OLIG2, IARS1, MIR301B, AC105020.6, RNU1-151P, ENSG00000230084, NEB, MIR3678, LINC02985, MSH5-SAPCD1, TMEM72, SNORA3A, OGDHL, LMBRD1, NRGN, ELAVL1, AGL, MGRN1, BBOF1, ZNF470, OLFML2B, PHACTR2, PDP2, VPS54, PRSS57,
SUMO2, GALNS, CHCHD6, TTC38, CC2D1B, AC079907.1, RPL9P19, ENSG00000278144, AC138466.3, ENSG00000260971, DDX27, TECPR2, ATG13, PKDCC, SFN, FAM220A, SCARNA16, GRIK1-AS3, PABPC1L, ADRA1A, FYB1, DBF4, TMPRSS6, GRP, PEX16,
LINC02104, MARK3, FOCAD, LUM, ENSG00000137843, GSTO1, RASD2, PLEC, AC022007.1, TJP3, ENSG00000238141, DSCR9, LNPEP, TRAK2, RNF170, BCAT2, TTC22, ENSG00000233255, LRWD1, NAPSA, AC040169.3, PPP2R5C, PTP4A3, GLCCI1, EXTL2,
GLRB, PIK3IP1, PCDHA2, ABCC2, ENSG00000229473, COX14, NRXN1-DT, PSMD1, AC003991.1, COSMOC, CYP39A1, GRK5, ATP12A, INKA2, ATP6V1F, ENSG00000233695, SNX33, LGALS3, LOC101929372, BCAR1, ENSG00000263020, AL020994.1, ENSG00000224167, KIF19, ZZZ3,
APOF, SPTAN1, ZFP36, F13A1, ENSG00000224771, DPH2, FAM185A, STRC, STXBP3, SDHA, TMEM123-DT, ZNF697, GNA15, PODXL, ENSG00000251455, AC093484.4, MANBA, CUTALP, LINC02432, IFNGR1, ENSG00000185834, MPO, SLC6A8, AADACP1, ARFGEF1,
SULF2, RNA5SP490, GPSM1, NT5DC3, MIR7159, SLC25A5-AS1, KCTD21, ZNF652, POLD2, RCBTB2, RFX2-AS1, MBNL1-AS1, PTPMT1, BCL2L2-PABPN1, LIPC, FAF2, RCAN2-DT, ADAMTS9-AS2, RYK, FBXW4, LARS2, ENSG00000262810, NXNL2, EHBP1-AS1, PPT1,
ENSG00000282840, RDX, ZNF124, EIF4H, APLP1, SUSD6, RPL17-C18orf32, PPP1R7, ENSG00000261242, ENSG00000251249, H3P11, FRRS1, ENSG00000256206, PCYOX1, FAM157A, ZNF264, P3H2-AS1, INSL4, AL122008.1, ENSG00000279744, AC008875.1, ENSG00000260479, ENSG00000272869, SPINK9, PHF23,
ENSG00000269118, UGT3A1, PLCD3, FICD, MRGBP, SLC2A5, AC020656.1, ENSG00000272524, ENSG00000271284, VANGL2, FKBP15, ENSG00000234695, SNORD105, PSTPIP2, PACSIN1, ENSG00000279846, LANCL3, IFI30, CMTM8, LINC01322, TRMT61A, RN7SL519P, AL353604.1, OSBPL10, ENSG00000260159,
GPR3, LINC00934, ENSG00000254893, LINC02106, PEX12, ENSG00000228007, KCNG1, IRX6, LOC124904242, UBL7-DT, ZNF536, NALF2, COMMD6P1, AL512791.1, ENSG00000283619, SCUBE2, LOC105372321, SCAMP2, TMEM235, H2AC6, CHKB-CPT1B, ENSG00000283108, LUZP2, SNX22, ENSG00000260908,
AP000474.1, ENSG00000197670, CLSTN1, ENSG00000233063, AC002128.2, ATP9A, AC064801.1, GPBAR1, PCDHGA3, ENSG00000275634, RBMS2, CNIH3, H3C7, ENSG00000279940, ENSG00000232332, ZBED4, IFT88, IL12A-AS1, AC010319.5, GLRX2, LINC01018, SHLD3, BCORL1, ENSG00000259687, ENSG00000237716,
DHX16, ZNF426-DT, KCNC3, RNA5SP408, ENSG00000280232, MTRR, CETN3, LTBP1, ENSG00000254027, GLRA3, ABLIM3, AC243967.3, CCDC180, AC105390.1, AC008443.4, LOC105372710, AC005785.1, ENSG00000224713, ENSG00000236107, ZNF74, PAK3, IGFL4, GARRE1, LOC105370670, SMARCA1,
SNORA69, CNKSR3, PTGER1, C19orf33, FAM242A, MIR4632, ITIH5, ENSG00000236869, USP15, MIR4515, AC090559.2, MIR6891, ENSG00000259354, NKPD1, SP7, SLC27A1, NOP53, SMG1P3, ENSG00000260519, TEKT3, MIR320C1, PRSS51, F2R, TRBV6-8, VAC14,
MIR4458HG, ENSG00000226822, RPLP0P3, INSIG1, GPT, ENSG00000280554, ENSG00000227685, AL355297.2, SPINK5, RABL3, RPSAP52, SNX15, RNU6-129P, Z82173.1, CFAP251, IFT52, IFRD2, AC091564.2, BTG2, ENSG00000250282, SLC39A14, TRBV30, MT-TY, ENSG00000223782, LINC00665,
PNPLA3, C1orf56, MTND6P4, TMEM275, MIR661, POGK, RABGAP1L-AS1, ZNF436, AC008056.1, PTPRN2, TTC3, LOC101927661, H2BC21, GPATCH2L, ENSG00000237863, AC244090.3, SLCO1A2, MAFTRR, AC002384.1, EIF5B, DANT2, CDC27, TRIM67-AS1, LINC01162, CTB-30L5.1,
SPARC, PHF14, MIR4669, MIA2-AS1, S100A14, ENSG00000159239, IFT38, MED22, AP000786.1, AL021920.1, LINC03133, CD72, FPGT, SHTN1, ARMC2, SNX10, RASL11A, AP3B2, ENSG00000234565, RNA5SP96, ENSG00000280017, ENSG00000254275, TMOD4, AC117386.2, CBX3P2,
ENSG00000268267, AC131235.3, AGO3, LINC00254, RPA2, TPM2, ZNF778, UTRN, CACNA2D3-AS1, CSE1L-DT, ENSG00000204860, DAPL1, BCL2L1, ENSG00000261485, INTS2, CNIH2, ENSG00000230834, ZFP90, GFER, AL772337.2, ENSG00000228144, SLC7A5-AS1, LY6S-AS1, VPS53, GLYATL1-AS1,
AC009229.1, COPE, A2ML1, USP14, ENSG00000234494, ENSG00000254450, SCIN, GDPD2, RXRG, ENSG00000271495, AP006621.1, RIOK2, FOXJ3, PLCXD3, RPLP0P12, WSCD2, ELOA, LINC02130, TRAPPC2, CTR9, HNRNPA3P8, RTP5, ENSG00000218996, AC015908.3, TBK1,
B2M, EGFR-AS1, AL020997.2, AL139246.4, CNR2, FAM111B, CDC42EP2, ENSG00000280530, ENSG00000280332, STK3, UQCRQ, LARP1B, RNASEH2B, ENSG00000259943, ESRRB, ARF4, TWNK, ATP6V1G2-DDX39B, ENSG00000244541, ENSG00000278773, PRXL2C, SPSB3, DAP-DT, LOC124903567, MIR4503,
LINC00871, IQCC, GFOD2, ISG20L2, WIPF2, ENSG00000234932, EP400, ENSG00000227482, ENSG00000225039, RPL5P7, KIF18B, ENSG00000269307, WDR53, PTPRN, AL513324.1, RNU6-250P, JAML, CTSK, OPRL1, ZNHIT3, TRMT2B, COXFA4L3, SFTPB, MIR375, C1S,
ENSG00000259265, RAB35-AS1, AL358473.1, AP1G2, LOC101928893, TPPP, NEXMIF, RPL35, CAMLG, CHRNA1, ABCF2, LINC02747, MED8, PRPF3, UMPS, CENPN, RNU7-200P, KLK1, AC110769.2, KLHL2, ZNF730, TAS1R3, KRTCAP2, STAG3L1, ZNF717,
KRABD4, PSMB5, NUTM1, KDELR3, MAF1, BNIP3P40, YLPM1, EIF1P4, ENSG00000258743, AL451085.1, ZNF611, ENSG00000225193, AC005609.5, GLA, SEZ6L, RSPH1, NECAP2, VDAC2P4, HNF1B, FST, ENTPD1-AS1, SNX17, SLC12A2, CNTFR, SH2D7,
AC003685.1, ENSG00000260403, ACTL11P, NHLRC2, ENSG00000267360, ENSG00000237590, GABRB1, RPL13P8, RNPEP, GIPC1, KLF17, HTR5A, POLR3H, NHSL1, USP31, MIR548H3, AC005736.2, KRTAP10-1, BPTF, F9, ENSG00000259595, TTN, RN7SL69P, ENSG00000242119, MEG3,
C4BPB, DAPK2, ENSG00000259144, RASGRP3, CFAP74, MRPS26, NTAQ1, PEG13, LOC100420647, KTN1, ENSG00000237557, AC133552.5, ERCC5, TNFRSF11A, LINC02175, LOC100421116, ZC3H4, ENSG00000260992, KNOP1, ARPC3, ENSG00000234832, SACK1A-AS1, ENSG00000234445, ENSG00000234690, AMZ2,
CD69, IRF2BP1, ZNF107, DNPEP, SEC31B, SWAP70, AC005618.3, CEP170B, DIPK2A, SEPTIN7, CSAG4, MRPS21, RUVBL1, ENSG00000229299, ENSG00000280046, ENSG00000234279, TXNL4B, AC005562.1, HOXB2, AC087623.2, FBXW5, LGI3, ENSG00000223458, CD248, ENSG00000224066,
DNAAF1, AP001099.1, MIR3165, RNU6-678P, IPO11, DAXX, AFAP1, INPP5D, RIPOR1, MIR152, CPEB2, PAXIP1, AC114271.1, AC092119.3, ENSG00000267858, ZNF195, PRKCG, DYNLT2B, UNC45B, SLIT2, SPA17, SNX18P2, PPP4R4, CXCL8, LINC02140,
LINC00910, ENSG00000267245, CDK14, UFL1, PRKCZ, PURG, PPFIA2, GTPBP8, PFAS, KMT5B, THEM5, ENSG00000240050, RGL1, SLC25A45, B4GALT3, UGT2B7, ENSG00000233491, AC008764.6, NTN4, RNU4-49P, LINC00471, MTARC1, PPP1R15B, CDCA7, VASH1,
ENSG00000257681, DNASE1, ASAH2B, ENSG00000253569, PAPPA, GARNL3, ENSG00000244879, RNU6-1154P, PCYT1B, BOLA2B, PAK5, MIER3, LMO1, ENKD1, ENSG00000235513, GACAT2, ZMAT4, ENSG00000255159, B3GALT2, RBM27, ENSG00000234811, EPDR1, EPIST, AC073896.4, ADNP-AS1,
ZNF621, BIN2, AC007952.4, SPAG1, NDUFAF2, AL357054.4, HIVEP1, ANO2, ARID1B, SLC36A3, GRAMD2B, AL158151.3, MIR6781, MAP1LC3B2, SWT1, AL358115.1, U47924.2, PRSS21, TMEM175, COA6, OSMR, MKS1, SH3PXD2A, SNORA21, DEPDC1,
ENSG00000228848, KIF3B, WARS2, AL807757.1, WASHC4, BTF3P14, NUP42, LINC01168, ENSG00000259441, ENSG00000277142, SERAC1, MYOM3, GIT1, ENSG00000263958, AC092756.1, ENSG00000256377, ENSG00000225960, NYAP2, FRMPD1, AC069148.1, MAST2, PANX2, SLC41A2, DRC2, SH2D4A,
PI4KB, PSEN1, STK17B, PHEX-AS1, AL450263.1, LINC01273, AC005288.1, ACAT2, ADPRM, GPR156, ENSG00000251003, LANCL1, TP53BP2, RRAGB, VDAC1, ENSG00000261431, RPL21, AL513523.3, TRD-AS1, NUBPL, LINC01038, ENSG00000272772, ALKAL2, RD3, RN7SL328P,
ENSG00000279450, MTG2, DIO2-AS1, GFUS, PEX6, AFF4-DT, PRSS38, ENSG00000227295, LINC00921, ENSG00000233155, MIR93, ENSG00000272057, DCLRE1A, NIT2, ZNF211, KLF11, IGSF9B, LINC02223, TIAM2, NUP98, RNF112, VSTM2A, ASTILCS, FCAMR, MTCL2,
AC005096.1, P2RY10, TPT1, CITED1, RAB11B-AS1, NKIRAS2, CFAP119, RNF31, AC026401.2, LIPA, ENSG00000236540, RNU6-1177P, TSEN15, BANK1, MIR193B, ENSG00000278217, TECR, CLDN12, LINC01264, ENSG00000247311, HOXC11, ZNF705A, RETREG1, LOC105374088, ST6GAL1
